microRNA set: RP11-518D7.2
Species: Homo sapiens
Database: miEAA, NPInter precursor

microRNAs (1):
hsa-mir-24-1
